Proteasome beta-2 (PS beta-2)
Therapeutic Target Database, patented-recorded target

Gene: PSMB7
Synonyms: Proteasome subunit beta type-7; Proteasome subunit Z; Multicatalytic endopeptidase complex chain Z; Macropain chain Z
Class: Peptidase
EC number: EC 3.4.25.1
Function: Component of the 20S core proteasome complex involved in the proteolytic degradation of most intracellular proteins. This complex plays numerous essential roles within the cell by associating with different regulatory particles. Associated with two 19S regulatory particles, forms the 26S proteasome and thus participates in the ATP-dependent degradation of ubiquitinated proteins. The 26S proteasome plays a key role in the maintenance of protein homeostasis by removing misfolded or damaged proteins that could impair cellular functions, and by removing proteins whose functions are no longer required. Associated with the PA200 or PA28, the 20S proteasome mediates ubiquitin-independent protein degradation. This type of proteolysis is required in several pathways including spermatogenesis (20S-PA200 complex) or generation of a subset of MHC class I-presented antigenic peptides (20S-PA28 complex). Within the 20S core complex, PSMB7 displays a trypsin-like activity.

Drugs by highest clinical status
Patented: Peptide analog 37 (inhibitor); Peptide analog 38 (inhibitor); Peptide analog 39 (inhibitor); Peptide analog 36 (inhibitor); Peptide analog 41 (inhibitor); Peptide analog 21 (inhibitor); Peptide analog 23 (inhibitor)
